Relations of Homo sapiens ARL13A in curated interaction databases, through Pathway Commons

ARL13A interacts with INTS12 (IntAct/BioGRID) [PMID 28514442, 33961781]; NDUFAF7 (IntAct/BioGRID) [PMID 28514442, 33961781].